Organism: Mus musculus
Source: miEAA, miRTarBase mature

microRNAs (4):
- mmu-miR-1251-5p
- mmu-miR-129-5p
- mmu-miR-1929-5p
- mmu-miR-3108-5p

microRNA set: Zfp263
